# genetic imprinting

Organism: Homo sapiens
Source: Harmonizome dataset GO Biological Process Annotations 2015
Set type: biological process

Any process that modulates the frequency, rate or extent of the chemical reactions and pathways involving macromolecules by a mechanism that is mediated by DNA, is mitotically or meiotically heritable, or is stably self-propagated in the cytoplasm of a resting cell, and does not entail a change in DNA sequence. (Gene Ontology, GO_0071514)

Genes (24):
GNAS, PRMT7, ASIP, ARID4A, DNMT3B, DNMT3A, MECP2, CDKN1C, DNMT3L, CTCFL, ARID4B, DIRAS3, AXIN1, BRCA1, KDM1B, CTCF, KCNQ1, GSK3A, ZFP57, GSK3B, PEG3, EED, IGF2, NDN

Link: http://amigo.geneontology.org/amigo/term/GO:0071514
